Disease: Hyaline Membrane Disease
Species: Mus musculus
Database: Rat Genome Database disease ontology annotations
Description: A respiratory distress syndrome in newborn infants, usually premature infants with insufficient PULMONARY SURFACTANTS. The disease is characterized by the formation of a HYALINE-like membrane lining the terminal respiratory airspaces (PULMONARY ALVEOLI) and subsequent collapse of the lung (PULMONARY ATELECTASIS).
Identifier: DOID:9000613
Synonyms: Hyaline Membrane Diseases; RDS of prematurity; RESPIRATORY DISTRESS ASSOCIATED WITH PREMATURITY; respiratory distress syndrome in premature infants
Parent terms: is a newborn respiratory distress syndrome
Child terms with annotated genes: Kniest dysplasia (1); Kniest Like Dysplasia Lethal (1)
Evidence codes: IMP mutant phenotype; ISO sequence orthology

Genes annotated directly (3):
- Serpine1 (serine (or cysteine) peptidase inhibitor, clade E, member 1): IMP PMID:8981909
- Sftpa1 (surfactant associated protein A1): ISO from ClinVar PMID:24033266
- Sftpc (surfactant associated protein C): ISO PMID:9655740

Further genes annotated to more specific terms (2):
- Col2a1 (collagen, type II, alpha 1)
- Hspg2 (perlecan (heparan sulfate proteoglycan 2))
